genetic disease (part 1 of 5)
Mus musculus, Rat Genome Database disease ontology annotations

A disease that has material basis in genetic variations in the human genome.

Identifier: DOID:630
Synonyms: genetic diseases; Genetic Disorder; genetic disorders; Hereditary Disease; Hereditary Diseases; HEREDITARY DISORDER
Parent terms: is a Congenital, Hereditary, and Neonatal Diseases and Abnormalities
Child terms with annotated genes: desquamative interstitial pneumonia (1); monogenic disease (4739); hereditary lymphedema (20); telomere biology disorder (1); progressive familial intrahepatic cholestasis (14); chromosomal disease (378); adrenocorticotropic hormone deficiency (2); familial hypertrophic cardiomyopathy (86); polygenic disease (144); Cenani-Lenz syndactyly syndrome (1); advanced sleep phase syndrome 3 (1); frontotemporal dementia and/or amyotrophic lateral sclerosis 3 (1); frontotemporal dementia and/or amyotrophic lateral sclerosis 4 (2); atrial heart septal defect 3 (1); atrial heart septal defect 4 (1); cataract 27 (2); brachydactyly type B1 (1); brachydactyly type E1 (2); brachydactyly type B2 (1); brachydactyly type E2 (1); brachydactyly type A1C (1); brachydactyly type A1D (1); thalassemia (116); primary hypertrophic osteoarthropathy (2); Marfan syndrome (98); Kallmann syndrome (11); inherited metabolic disorder (3037); BOCKENHEIMER SYNDROME (1); Nervous System Heredodegenerative Disorders (1206); Familial Dysalbuminemic Hyperthyroxinemia (1); Hereditary Eye Diseases (619); Aquaporin 1 Deficiency (1); Familial Hemophagocytic Lymphohistiocytoses (9); Familial Mixed Cryoglobulinemia (1); Sacral Agenesis with Vertebral Anomalies (1); Laminopathies (47); Congenital Hepatic Fibrosis (5); Nonimmune Chronic Idiopathic Neutropenia, Adult (2); Hereditary Neoplastic Syndromes (610); Genetic Skin Diseases (726); Familial Cirrhosis (1); Dwarfism (844); Congenital Pain Insensitivity (21)
Further genes annotated only to more specific terms: 3652
Evidence codes: IEP expression pattern; ISO sequence orthology

Genes annotated directly (2551):
- 1600014C10Rik: ISO from ClinVar PMID:20039086
- 2700049A03Rik: ISO from ClinVar PMID:17576681
- 4933427D14Rik: ISO from ClinVar PMID:25741868
- Aaas: ISO from ClinVar PMID:11159947
- Aars1: ISO from ClinVar PMID:16199547; ISO from ClinVar PMID:21494555
- Aars2: ISO from ClinVar PMID:21549344
- Aass: ISO from ClinVar PMID:28492532
- Abat: ISO from ClinVar PMID:25741868
- Abca12: ISO from ClinVar PMID:25741868
- Abca4: ISO from ClinVar PMID:10090887
- Abcb11: ISO from ClinVar PMID:10579978
- Abcb4: ISO from ClinVar PMID:14999697
- Abcb6: ISO from ClinVar PMID:28492532
- Abcb7: ISO from ClinVar PMID:28492532
- Abcc2: ISO from ClinVar PMID:28492532
- Abcc6: ISO from ClinVar PMID:25741868
- Abcc8: ISO from ClinVar PMID:10204114; ISO from ClinVar PMID:10447255; ISO from ClinVar PMID:16186397; 1 more
- Abcd1: ISO from ClinVar PMID:11438993
- Abcd4: ISO from ClinVar PMID:25741868
- Abhd12: ISO from ClinVar PMID:25741868
- Abl1: ISO from ClinVar PMID:28492532
- Acad8: ISO from ClinVar PMID:16857760
- Acad9 (acyl-Coenzyme A dehydrogenase family, member 9): ISO from ClinVar PMID:21057504
- Acadm: ISO from ClinVar PMID:11346377
- Acads: ISO from ClinVar PMID:14506246
- Acadsb: ISO from ClinVar PMID:28492532
- Acadvl: ISO from ClinVar PMID:14517516
- Acan: ISO from ClinVar PMID:16080123
- Acat1: ISO from ClinVar PMID:28492532
- Acbd5: ISO from ClinVar PMID:28492532
- Acd: ISO from ClinVar PMID:17576681; ISO from ClinVar PMID:25741868
- Ace: ISO from ClinVar PMID:25741868
- Aco2 (aconitase 2, mitochondrial): ISO from ClinVar PMID:28492532
- Acox1: ISO from ClinVar PMID:25741868
- Acp5: ISO from ClinVar PMID:21217752
- Acsf3: ISO from ClinVar PMID:21785126
- Acsl4: ISO from ClinVar PMID:25741868
- Acta1: ISO from ClinVar PMID:12921789
- Actb: ISO from ClinVar PMID:12325076
- Actg1: ISO from ClinVar PMID:13680526
- Actg2: ISO from ClinVar PMID:24337657
- Actn1: ISO from ClinVar PMID:23434115
- Actn4: ISO from ClinVar PMID:25741868
- Acvr1 (activin A receptor, type 1): ISO from ClinVar PMID:19085907
- Adam17: ISO from ClinVar PMID:28492532
- Adam9: ISO from ClinVar PMID:28492532
- Adamts10: ISO from ClinVar PMID:25741868
- Adamts13: ISO from ClinVar PMID:25741868
- Adamts17: ISO from ClinVar PMID:25741868
- Adamts18: ISO from ClinVar PMID:25741868; ISO from ClinVar PMID:28492532
- Adamts2: ISO from ClinVar PMID:25741868
- Adamts3: ISO from ClinVar PMID:30450763
- Adamtsl2: ISO from ClinVar PMID:25741868
- Adamtsl4 (ADAMTS-like 4): ISO from ClinVar PMID:25741868
- Adar: ISO from ClinVar PMID:15146470
- Adarb1: ISO from ClinVar PMID:25741868
- Adcy1: ISO from ClinVar PMID:25741868
- Adcy5: ISO from ClinVar PMID:11310626
- Adcy6: ISO from ClinVar PMID:25741868
- Adgrg1: ISO from ClinVar PMID:16240336
- Adgrg2: ISO from ClinVar PMID:25741868
- Adgrg6 (adhesion G protein-coupled receptor G6): ISO from ClinVar PMID:25741868
- Adgrv1: ISO from ClinVar PMID:24033266
- Adk: ISO from ClinVar PMID:25741868
- Adnp: ISO from ClinVar PMID:24531329
- Adprs: ISO from ClinVar PMID:25741868
- Adsl: ISO from ClinVar PMID:16839792
- Adss1: ISO from ClinVar PMID:28492532
- Aff2: ISO from ClinVar PMID:25741868
- Aff3: ISO from ClinVar PMID:25741868
- Aff4 (AF4/FMR2 family, member 4): ISO from ClinVar PMID:25730767
- Afg2a: ISO from ClinVar PMID:16199547
- Afg3l2: ISO from ClinVar PMID:25741868
- Aga: ISO from ClinVar PMID:11309371
- Agbl5: ISO from ClinVar PMID:28492532
- Agk: ISO from ClinVar PMID:25741868
- Agl: ISO from ClinVar PMID:17576681
- Ago1: ISO from ClinVar PMID:23809764
- Ago2: ISO from ClinVar PMID:25741868
- Agpat2: ISO from ClinVar PMID:25741868
- Agps: ISO from ClinVar PMID:25741868
- Agrn: ISO from ClinVar PMID:25741868
- Agt: ISO from ClinVar PMID:25741868
- Agtr1a: ISO from ClinVar PMID:25741868
- Agxt: ISO from ClinVar PMID:25741868
- Ahcy: ISO from ClinVar PMID:19177456
- Ahdc1: ISO from ClinVar PMID:24791903
- Ahi1: ISO from ClinVar PMID:25741868
- Aimp1: ISO from ClinVar PMID:25741868
- Aimp2: ISO from ClinVar PMID:25741868
- Aipl1: ISO from ClinVar PMID:28492532
- Aire (autoimmune regulator): ISO from ClinVar PMID:10677297
- Akr1d1: ISO from ClinVar PMID:28492532
- Akt1: ISO from ClinVar PMID:25741868
- Akt2: ISO from ClinVar PMID:28492532
- Akt3: ISO from ClinVar PMID:28492532
- Alad: ISO from ClinVar PMID:28492532
- Alas2: ISO from ClinVar PMID:24829177
- Alb: ISO from ClinVar PMID:28492532
- Aldh18a1: ISO from ClinVar PMID:17576681
- Aldh3a2: ISO from ClinVar PMID:28492532
- Aldh5a1: ISO from ClinVar PMID:11243727
- Aldh7a1: ISO from ClinVar PMID:16491085
- Aldob: ISO from ClinVar PMID:18541450
- Alg1: ISO from ClinVar PMID:25741868
- Alg11: ISO from ClinVar PMID:28492532
- Alg12: ISO from ClinVar PMID:25741868
- Alg13: ISO from ClinVar PMID:25741868
- Alg14: ISO from ClinVar PMID:25741868
- Alg2: ISO from ClinVar PMID:25741868
- Alg3: ISO from ClinVar PMID:25741868
- Alg6: ISO from ClinVar PMID:25741868
- Alg8: ISO from ClinVar PMID:17576681
- Alg9: ISO from ClinVar PMID:25741868
- Alox12b: ISO from ClinVar PMID:28492532
- Aloxe3: ISO from ClinVar PMID:25741868
- Alpha-re: ISO from ClinVar PMID:25741868
- Alpk1: ISO from ClinVar PMID:28492532
- Alpl: ISO from ClinVar PMID:10332035
- Als2: ISO from ClinVar PMID:11586298
- Alx3: ISO from ClinVar PMID:25741868
- Alx4: ISO from ClinVar PMID:19692347
- Amer1: ISO from ClinVar PMID:19079258
- Amh: ISO from ClinVar PMID:28492532
- Amhr2: ISO from ClinVar PMID:28492532
- Amn: ISO from ClinVar PMID:25741868
- Ampd1: ISO from ClinVar PMID:25741868
- Ampd2: ISO from ClinVar PMID:17576681
- Amt: ISO from ClinVar PMID:11139253
- Ank: ISO from ClinVar PMID:28492532
- Ank1: ISO from ClinVar PMID:25741868
- Ank2: ISO from ClinVar PMID:25741868
- Ank3: ISO from ClinVar PMID:23390136
- Ankrd11: ISO from ClinVar PMID:15378538
- Ankrd17: ISO from ClinVar PMID:25741868
- Ankrd26: ISO from ClinVar PMID:25741868
- Anks6: ISO from ClinVar PMID:25741868
- Anln: ISO from ClinVar PMID:28106320
- Ano10: ISO from ClinVar PMID:25741868
- Ano3: ISO from ClinVar PMID:25741868
- Ano5: ISO from ClinVar PMID:25741868
- Ano6: ISO from ClinVar PMID:28492532
- Antxr1: ISO from ClinVar PMID:25741868
- Anxa11: ISO from ClinVar PMID:25741868
- Ap1b1: ISO from ClinVar PMID:30367527
- Ap1g1: ISO from ClinVar PMID:25741868
- Ap1s1: ISO from ClinVar PMID:16199547
- Ap1s2: ISO from ClinVar PMID:28492532
- Ap2m1: ISO from ClinVar PMID:25741868
- Ap2s1: ISO from ClinVar PMID:25741868
- Ap3b1: ISO from ClinVar PMID:25741868
- Ap3d1: ISO from ClinVar PMID:17576681
- Ap4b1: ISO from ClinVar PMID:18414213
- Ap4e1: ISO from ClinVar PMID:28492532
- Ap4m1: ISO from ClinVar PMID:17576681
- Ap4s1: ISO from ClinVar PMID:28492532
- Ap5z1 (adaptor-related protein complex 5, zeta 1 subunit): ISO from ClinVar PMID:16199547
- Apc2: ISO from ClinVar PMID:25189415
- App: ISO from ClinVar PMID:24825865
- Aprt: ISO from ClinVar PMID:25741868
- Aptx: ISO from ClinVar PMID:21465257
- Aqp2: ISO from ClinVar PMID:25741868; ISO from ClinVar PMID:28492532
- Ar: ISO from ClinVar PMID:10359561
- Arcn1: ISO from ClinVar PMID:25741868
- Arfgef1 (ARF guanine nucleotide exchange factor 1): ISO from ClinVar PMID:25741868
- Arfgef2 (ARF guanine nucleotide exchange factor 2): ISO from ClinVar PMID:25741868
- Arhgap31: ISO from ClinVar PMID:25741868
- Arhgef18: ISO from ClinVar PMID:28492532
- Arhgef9: ISO from ClinVar PMID:16616186
- Arid1a: ISO from ClinVar PMID:22009941
- Arid1b (AT-rich interaction domain 1B): ISO from ClinVar PMID:10361086
- Arid2: ISO from ClinVar PMID:25741868
- Arl13b: ISO from ClinVar PMID:25741868
- Arl3: ISO from ClinVar PMID:28492532
- Arl6: ISO from ClinVar PMID:25741868
- Arl6ip1: ISO from ClinVar PMID:28492532
- Armc9: ISO from ClinVar PMID:28492532
- Arpc1b (actin related protein 2/3 complex, subunit 1B): ISO from ClinVar PMID:28492532
- Arsa: ISO from ClinVar PMID:25741868
- Arsb: ISO from ClinVar PMID:28492532
- Arv1: ISO from ClinVar PMID:25741868
- Arx: ISO from ClinVar PMID:15248097
- Asah1 (N-acylsphingosine amidohydrolase 1): ISO from ClinVar PMID:28492532
- Ascc1: ISO from ClinVar PMID:25741868
- Ash1l: ISO from ClinVar PMID:25741868
- Asl: ISO from ClinVar PMID:11747432
- Asph: ISO from ClinVar PMID:28492532
- Aspm: ISO from ClinVar PMID:18414213
- Ass1: ISO from ClinVar PMID:11708871; ISO from ClinVar PMID:18925679
- Asxl1: ISO from ClinVar PMID:16412590
- Asxl2: ISO from ClinVar PMID:25741868
- Asxl3 (ASXL transcriptional regulator 3): ISO from ClinVar PMID:25741868
- Atad1: ISO from ClinVar PMID:28492532
- Atad3a: ISO from ClinVar PMID:25741868
- Atf6: ISO from ClinVar PMID:28492532
- Atl1: ISO from ClinVar PMID:15184642
- Atl3: ISO from ClinVar PMID:16199547
- Atn1: ISO from ClinVar PMID:25741868
- Atp13a2: ISO from ClinVar PMID:16964263
- Atp1a1: ISO from ClinVar PMID:28492532
- Atp1a2: ISO from ClinVar PMID:15159495
- Atp1a3: ISO from ClinVar PMID:14499619
- Atp2a1: ISO from ClinVar PMID:25741868
- Atp2b1: ISO from ClinVar PMID:15178683
- Atp2b3: ISO from ClinVar PMID:10797423
- Atp2c1: ISO from ClinVar PMID:28492532
- Atp5f1a: ISO from ClinVar PMID:23599390
- Atp5f1d: ISO from ClinVar PMID:28492532
- Atp6ap1: ISO from ClinVar PMID:17576681
- Atp6ap2: ISO from ClinVar PMID:25741868
- Atp6v0a2: ISO from ClinVar PMID:25741868
- Atp6v0a4: ISO from ClinVar PMID:25741868
- Atp6v1a: ISO from ClinVar PMID:28492532
- Atp6v1b1: ISO from ClinVar PMID:24033266
- Atp6v1b2: ISO from ClinVar PMID:25741868
- Atp7a: ISO from ClinVar PMID:10570920
- Atp7b: ISO from ClinVar PMID:1000228; ISO from ClinVar PMID:10447265; ISO from ClinVar PMID:32685348
- Atp8a2: ISO from ClinVar PMID:28492532
- Atp8b1: ISO from ClinVar PMID:25741868
- Atr: ISO from ClinVar PMID:15987455
- Atrx: ISO from ClinVar PMID:10204841
- Atxn7: ISO from ClinVar PMID:25741868
- Auh: ISO from ClinVar PMID:28492532
- Auts2: ISO from ClinVar PMID:24776741
- Avp: ISO from ClinVar PMID:10677561
- Avpr2: ISO from ClinVar PMID:10820168
- B2m: ISO from ClinVar PMID:25741868
- B3galnt2: ISO from ClinVar PMID:16199547
- B3galt6: ISO from ClinVar PMID:25741868
- B3gat3: ISO from ClinVar PMID:25741868
- B3glct: ISO from ClinVar PMID:28492532
- B4galnt1: ISO from ClinVar PMID:25741868
- B4galt1: ISO from ClinVar PMID:25741868
- B4galt7: ISO from ClinVar PMID:25533962
- B4gat1 (beta-1,4-glucuronyltransferase 1): ISO from ClinVar PMID:25741868
- Bax: ISO from ClinVar PMID:10984511
- Baz2b: ISO from ClinVar PMID:25741868
- Bbs1: ISO from ClinVar PMID:25741868
- Bbs10: ISO from ClinVar PMID:12083524
- Bbs12 (Bardet-Biedl syndrome 12): ISO from ClinVar PMID:25741868
- Bbs2: ISO from ClinVar PMID:11567139
- Bbs4: ISO from ClinVar PMID:25741868
- Bbs7: ISO from ClinVar PMID:12567324
- Bbs9: ISO from ClinVar PMID:25741868
- Bcap31: ISO from ClinVar PMID:28492532
- Bche (butyrylcholinesterase): ISO from ClinVar PMID:10446378
- Bckdha: ISO from ClinVar PMID:25741868
- Bckdhb: ISO from ClinVar PMID:28492532
- Bckdk (branched chain ketoacid dehydrogenase kinase): ISO from ClinVar PMID:28492532
- Bcl11a: ISO from ClinVar PMID:22542183
- Bcl11b (B cell leukemia/lymphoma 11B): ISO from ClinVar PMID:19344873
- Bcor: ISO from ClinVar PMID:25741868
- Bcs1l: ISO from ClinVar PMID:11528392
- Best1: ISO from ClinVar PMID:28492532
- Bfsp1 (beaded filament structural protein 1, in lens-CP94): ISO from ClinVar PMID:28492532
- Bicd2: ISO from ClinVar PMID:17576681
- Bin1: ISO from ClinVar PMID:25741868
- Blm: ISO from ClinVar PMID:23129629
- Bloc1s3 (biogenesis of lysosomal organelles complex-1, subunit 3): ISO from ClinVar PMID:25741868
- Bmp1: ISO from ClinVar PMID:25741868
- Bmp2 (bone morphogenetic protein 2): ISO from ClinVar PMID:28492532
- Bmp4: ISO from ClinVar PMID:19249007
- Bmper: ISO from ClinVar PMID:28492532
- Bmpr1b: ISO from ClinVar PMID:25741868
- Bmpr2: ISO from ClinVar PMID:24033266
- Bnc2: ISO from ClinVar PMID:28492532
- Bola3: ISO from ClinVar PMID:28492532
- Bptf: ISO from ClinVar PMID:25741868
- Braf (B-Raf proto-oncogene, serine/threonine kinase): ISO from ClinVar PMID:15035987
- Brat1: ISO from ClinVar PMID:16199547
- Brd4: ISO from ClinVar PMID:28492532
- Brf1: ISO from ClinVar PMID:25741868
- Brpf1: ISO from ClinVar PMID:25741868
- Brsk2: ISO from ClinVar PMID:25741868
- Brwd3: ISO from ClinVar PMID:17576681
- Bsnd: ISO from ClinVar PMID:24033266
- Btd: ISO from ClinVar PMID:10206677
- Btk: ISO from ClinVar PMID:28492532
- Bub1b: ISO from ClinVar PMID:17576681
- C1qb (complement component 1, q subcomponent, beta polypeptide): ISO from ClinVar PMID:25741868
- C1qbp: ISO from ClinVar PMID:28492532
- C1qc: ISO from ClinVar PMID:28492532
- C1s1: ISO from ClinVar PMID:28492532
- C2cd3 (C2 calcium-dependent domain containing 3): ISO from ClinVar PMID:25741868
- C3: ISO from ClinVar PMID:17634448
- C6: ISO from ClinVar PMID:28492532
- C7: ISO from ClinVar PMID:16771861
- C8b (complement component 8, beta polypeptide): ISO from ClinVar PMID:28492532
- C9: ISO from ClinVar PMID:28492532
- Ca2 (carbonic anhydrase 2): ISO from ClinVar PMID:25741868
- Ca5a (carbonic anhydrase 5A): ISO from ClinVar PMID:25741868
- Ca8: ISO from ClinVar PMID:25741868
- Cabp2: ISO from ClinVar PMID:25741868
- Cacna1a: ISO from ClinVar PMID:10024348
- Cacna1d: ISO from ClinVar PMID:16199547
- Cacna1e: ISO from ClinVar PMID:17660294
- Cacna1f: ISO from ClinVar PMID:28492532
- Cacna1g: ISO from ClinVar PMID:25741868
- Cacna1h: ISO from ClinVar PMID:25741868
- Cacna1s: ISO from ClinVar PMID:10639629
- Cacna2d2: ISO from ClinVar PMID:25741868
- Cacna2d4 (calcium channel, voltage-dependent, alpha 2/delta subunit 4): ISO from ClinVar PMID:28492532
- Cad: ISO from ClinVar PMID:25741868
- Cadm3: ISO from ClinVar PMID:28492532
- Camk2a: ISO from ClinVar PMID:25741868
- Camk2b: ISO from ClinVar PMID:28492532
- Camta1: ISO from ClinVar PMID:22693284
- Cant1: ISO from ClinVar PMID:19853239
- Capn1: ISO from ClinVar PMID:28492532
- Capn3: ISO from ClinVar PMID:10330340
- Capn5 (calpain 5): ISO from ClinVar PMID:25741868
- Card11: ISO from ClinVar PMID:28492532
- Card14: ISO from ClinVar PMID:25741868
- Card9: ISO from ClinVar PMID:25741868
- Carmil2: ISO from ClinVar PMID:28492532
- Cars2: ISO from ClinVar PMID:25741868
- Cask: ISO from ClinVar PMID:16199547
- Casp8: ISO from ClinVar PMID:28492532
- Casq1: ISO from ClinVar PMID:25741868
- Casr (calcium-sensing receptor): ISO from ClinVar PMID:11089548
- Cast: ISO from ClinVar PMID:28492532
- Cav1: ISO from ClinVar PMID:25741868
- Cc2d1a: ISO from ClinVar PMID:16033914
- Cc2d2a (coiled-coil and C2 domain containing 2A): ISO from ClinVar PMID:17576681
- Ccbe1: ISO from ClinVar PMID:16199547
- Ccdc78: ISO from ClinVar PMID:25741868
- Ccdc8: ISO from ClinVar PMID:28492532
- Ccdc88c: ISO from ClinVar PMID:18414213
- Ccm2: ISO from ClinVar PMID:25741868
- Ccn6: ISO from ClinVar PMID:22791401
- Ccnd2: ISO from ClinVar PMID:24705253
- Ccno: ISO from ClinVar PMID:28492532
- Cd151: ISO from ClinVar PMID:25741868
- Cd19: ISO from ClinVar PMID:28492532
- Cd2ap (CD2-associated protein): ISO from ClinVar PMID:25741868
- Cd3d: ISO from ClinVar PMID:28492532
- Cd40 (CD40 antigen): ISO from ClinVar PMID:28492532
- Cd40lg: ISO from ClinVar PMID:10366125
- Cd55: ISO from ClinVar PMID:28492532
- Cdan1: ISO from ClinVar PMID:25741868
- Cdc14a: ISO from ClinVar PMID:28492532
- Cdc42: ISO from ClinVar PMID:25741868
- Cdc42bpb: ISO from ClinVar PMID:25741868
- Cdc45: ISO from ClinVar PMID:28492532
- Cdh11: ISO from ClinVar PMID:25741868
- Cdh2 (cadherin 2): ISO from ClinVar PMID:25741868; ISO from ClinVar PMID:28492532
- Cdh23: ISO from ClinVar PMID:11090341
- Cdh3: ISO from ClinVar PMID:25741868
- Cdhr1: ISO from ClinVar PMID:28492532
- Cdk10: ISO from ClinVar PMID:25741868
- Cdk13: ISO from ClinVar PMID:25741868
- Cdk5rap2: ISO from ClinVar PMID:18414213
- Cdkl5: ISO from ClinVar PMID:16611748
- Cdkn1c: ISO from ClinVar PMID:20503313
- Cdon: ISO from ClinVar PMID:25741868
- Cdt1: ISO from ClinVar PMID:25741868
- Cebpa (CCAAT/enhancer binding protein alpha): ISO from ClinVar PMID:14726504
- Cebpe: ISO from ClinVar PMID:28492532
- Cel: ISO from ClinVar PMID:25741868
- Cenpf: ISO from ClinVar PMID:25741868
- Cep104: ISO from ClinVar PMID:25741868
- Cep120: ISO from ClinVar PMID:25741868
- Cep135: ISO from ClinVar PMID:22521416
- Cep152: ISO from ClinVar PMID:16199547
- Cep164: ISO from ClinVar PMID:25741868
- Cep290: ISO from ClinVar PMID:16199547; ISO from ClinVar PMID:16909394
- Cep41: ISO from ClinVar PMID:22246503
- Cep55: ISO from ClinVar PMID:16198290
- Cep57: ISO from ClinVar PMID:25741868
- Cep63: ISO from ClinVar PMID:28492532
- Cep78: ISO from ClinVar PMID:28492532
- Cep83: ISO from ClinVar PMID:25741868
- Cerkl: ISO from ClinVar PMID:28492532
- Cert1: ISO from ClinVar PMID:17442665
- Cfb: ISO from ClinVar PMID:28492532
- Cfh: ISO from ClinVar PMID:25741868
- Cfi: ISO from ClinVar PMID:18374984
- Cfp: ISO from ClinVar PMID:28492532
- Cftr: ISO from ClinVar PMID:10200050
- Champ1: ISO from ClinVar PMID:23020937
- Chat: ISO from ClinVar PMID:25741868
- Chchd10: ISO from ClinVar PMID:25155093
- Chd2: ISO from ClinVar PMID:17576681
- Chd3: ISO from ClinVar PMID:15988005
- Chd4: ISO from ClinVar PMID:17576681
- Chd5: ISO from ClinVar PMID:25741868
- Chd7: ISO from ClinVar PMID:10590394; ISO from ClinVar PMID:15300250
- Chd8: ISO from ClinVar PMID:17576681
- Chm: ISO from ClinVar PMID:28492532
- Chmp1a: ISO from ClinVar PMID:28492532
- Chn1: ISO from ClinVar PMID:18653847
- Chrna1 (cholinergic receptor nicotinic alpha 1 subunit): ISO from ClinVar PMID:28492532
- Chrna2: ISO from ClinVar PMID:25741868
- Chrna3: ISO from ClinVar PMID:25741868
- Chrna4: ISO from ClinVar PMID:18414213
- Chrnb1: ISO from ClinVar PMID:28492532
- Chrnb2: ISO from ClinVar PMID:11906688
- Chrnd: ISO from ClinVar PMID:25741868
- Chrne: ISO from ClinVar PMID:25741868
- Chrng: ISO from ClinVar PMID:25741868
- Chst3: ISO from ClinVar PMID:25741868
- Chst5: ISO from ClinVar PMID:28492532
- Chsy1: ISO from ClinVar PMID:21129728
- Chuk: ISO from ClinVar PMID:28492532
- Cib2 (calcium and integrin binding family member 2): ISO from ClinVar PMID:28492532
- Cic: ISO from ClinVar PMID:25741868
- Ciita (class II transactivator): ISO from ClinVar PMID:28492532
- Cisd2: ISO from ClinVar PMID:25741868
- Cit: ISO from ClinVar PMID:25741868
- Ckap2l: ISO from ClinVar PMID:25741868
- Clcn1: ISO from ClinVar PMID:23810313
- Clcn2: ISO from ClinVar PMID:25741868
- Clcn3: ISO from ClinVar PMID:17652080
- Clcn4: ISO from ClinVar PMID:19377476
- Clcn5: ISO from ClinVar PMID:10906159
- Clcn7: ISO from ClinVar PMID:11741829
- Clcnka: ISO from ClinVar PMID:25741868
- Clcnkb: ISO from ClinVar PMID:25741868
- Cldn16: ISO from ClinVar PMID:25741868
- Cldn19: ISO from ClinVar PMID:25741868
- Cln3: ISO from ClinVar PMID:23142271
- Cln5: ISO from ClinVar PMID:17576681
- Cln6: ISO from ClinVar PMID:21990111
- Cln8: ISO from ClinVar PMID:10508524
- Clp1: ISO from ClinVar PMID:28492532
- Clpb: ISO from ClinVar PMID:16199547
- Clpp: ISO from ClinVar PMID:28492532
- Clrn1: ISO from ClinVar PMID:25741868
- Cltc: ISO from ClinVar PMID:1063406
- Cnga3: ISO from ClinVar PMID:11536077
- Cngb1: ISO from ClinVar PMID:25741868
- Cngb3: ISO from ClinVar PMID:28492532
- Cnksr2: ISO from ClinVar PMID:25741868
- Cnnm2: ISO from ClinVar PMID:25741868
- Cnnm4 (cyclin M4): ISO from ClinVar PMID:28492532
- Cnot1: ISO from ClinVar PMID:17576681
- Cnot3: ISO from ClinVar PMID:28492532
- Cntn1: ISO from ClinVar PMID:28492532
- Cntnap1: ISO from ClinVar PMID:25741868
- Cntnap2: ISO from ClinVar PMID:18179895
- Coa8: ISO from ClinVar PMID:25175347
- Cog1 (component of oligomeric golgi complex 1): ISO from ClinVar PMID:17576681
- Cog4: ISO from ClinVar PMID:25741868
- Cog5: ISO from ClinVar PMID:17576681
- Cog6: ISO from ClinVar PMID:25741868
- Cog7: ISO from ClinVar PMID:16199547 | susceptibility, ISO PMID:15107842
- Cog8: ISO from ClinVar PMID:25741868
- Col11a1: ISO from ClinVar PMID:16199547
- Col11a2: ISO from ClinVar PMID:15372529
- Col12a1: ISO from ClinVar PMID:16199547
- Col13a1: ISO from ClinVar PMID:25741868
- Col17a1: ISO from ClinVar PMID:16473856
- Col18a1: ISO from ClinVar PMID:25741868
- Col1a2: ISO from ClinVar PMID:11288717
- Col24a1: ISO from ClinVar PMID:19204719
- Col27a1: ISO from ClinVar PMID:24986830
- Col2a1: ISO from ClinVar PMID:10353778
- Col3a1: ISO from ClinVar PMID:25741868
- Col4a1: ISO from ClinVar PMID:10713126
- Col4a2: ISO from ClinVar PMID:22209246
- Col4a3: ISO from ClinVar PMID:12028435
- Col4a4: ISO from ClinVar PMID:11970952
- Col4a5: ISO from ClinVar PMID:10561141
- Col6a1: ISO from ClinVar PMID:15689448
- Col6a2: ISO from ClinVar PMID:15689448
- Col6a3: ISO from ClinVar PMID:15689448
- Col7a1: ISO from ClinVar PMID:10232408
- Col8a2 (collagen, type VIII, alpha 2): ISO from ClinVar PMID:28492532
- Col9a1: ISO from ClinVar PMID:16199547
- Col9a2: ISO from ClinVar PMID:25741868
- Col9a3: ISO from ClinVar PMID:24273071
- Colec11: ISO from ClinVar PMID:25741868
- Colgalt1 (collagen beta(1-O)galactosyltransferase 1): ISO from ClinVar PMID:28492532
- Colq: ISO from ClinVar PMID:25741868
- Comp: ISO from ClinVar PMID:15756302
- Copa: ISO from ClinVar PMID:28492532
- Copb2: ISO from ClinVar PMID:28492532
- Coq2: ISO from ClinVar PMID:17855635
- Coq4: ISO from ClinVar PMID:25658047
- Coq6: ISO from ClinVar PMID:25741868
- Coq8a: ISO from ClinVar PMID:25131622
- Coq8b: ISO from ClinVar PMID:24270420
- Coq9: ISO from ClinVar PMID:17576681
- Coro1a: ISO from ClinVar PMID:25741868
- Cox10: ISO from ClinVar PMID:25741868
- Cox15: ISO from ClinVar PMID:12474143
- Cox20: ISO from ClinVar PMID:25741868
- Cox6b1: ISO from ClinVar PMID:25741868
- Cp: ISO from ClinVar PMID:16629161
- Cpap: ISO from ClinVar PMID:18414213; ISO from ClinVar PMID:25741868
- Cplane1 (ciliogenesis and planar polarity effector 1): ISO from ClinVar PMID:16199547
- Cplx1: ISO from ClinVar PMID:28492532
- Cpox: ISO from ClinVar PMID:28492532
- Cps1: ISO from ClinVar PMID:21120950
- Cpt1a: ISO from ClinVar PMID:17576681
- Cpt2: ISO from ClinVar PMID:10090476
- Cr2: ISO from ClinVar PMID:25741868
- Cradd: ISO from ClinVar PMID:25741868
- Crb1: ISO from ClinVar PMID:25741868
- Crb2: ISO from ClinVar PMID:15851977
- Crbn: ISO from ClinVar PMID:25741868
- Creb3l1 (cAMP responsive element binding protein 3-like 1): ISO from ClinVar PMID:25741868
- Crebbp: ISO from ClinVar PMID:11023789
- Creld1 (cysteine-rich with EGF-like domains 1): ISO from ClinVar PMID:25741868
- Cript: ISO from ClinVar PMID:25741868
- Crlf1 (cytokine receptor-like factor 1): ISO from ClinVar PMID:25741868
- Crtap: ISO from ClinVar PMID:25741868
- Crx: ISO from ClinVar PMID:28492532
- Cryba1: ISO from ClinVar PMID:11006214
- Cryba4: ISO from ClinVar PMID:28492532
- Crybb2: ISO from ClinVar PMID:23389822
- Crybb3: ISO from ClinVar PMID:28492532
- Csde1: ISO from ClinVar PMID:25741868
- Csf1r: ISO from ClinVar PMID:24120500
- Csf2rb2: ISO from ClinVar PMID:25741868
- Csf3r: ISO from ClinVar PMID:25741868
- Csgalnact1: ISO from ClinVar PMID:28492532
- Csnk2a1: ISO from ClinVar PMID:11574463
- Csnk2b: ISO from ClinVar PMID:12244125
- Cspp1: ISO from ClinVar PMID:17576681
- Cstb: ISO from ClinVar PMID:15483648
- Ctbp1: ISO from ClinVar PMID:28492532
- Ctc1: ISO from ClinVar PMID:16199547
- Ctcf: ISO from ClinVar PMID:18654629
- Cth: ISO from ClinVar PMID:25741868
- Ctla4: ISO from ClinVar PMID:25741868
- Ctnna2: ISO from ClinVar PMID:25741868
- Ctnnb1: ISO from ClinVar PMID:21903672
- Ctnnd2: ISO from ClinVar PMID:12835311
- Ctns: ISO from ClinVar PMID:10444339
